Organism: Caenorhabditis elegans
Source: Alliance of Genome Resources curated wild-type expression

Genes expressed here (1):
- cyp-33E2 (CYtochrome P450 family): (Nematoda Life Stage, in situ reporter) PMID:21309752

Structure: mc1DL
Pharyngeal marginal cell
Identifier: WBbt:0004301
Parent terms: is a mc1
